Term: spinocerebellar ataxia 1
Species: Homo sapiens
Database: DISEASES (Jensen lab), knowledge channel; confidence from 1 to 5
Description: An autosomal dominant cerebellar ataxia that is characterized by ataxia, dysarthria, dysphagia, dystonia and peripheral neuropathy that begins in early adulthood, has material basis in the expanded (CAG)n trinucleotide repeat of ataxin-1 gene on chromosome 6p22.
Identifier: DOID:0050954
Synonyms: ATXN1-RELATED CONDITION; cerebelloparenchymal disorder I; CPD1; Menzel type OPCA; olivopontocerebellar atrophy I; olivopontocerebellar atrophy IV
Parent terms: is a autosomal dominant cerebellar ataxia

Genes annotated directly (1):
- ATXN1 (ataxin 1): confidence 5, MedlinePlus
